Set: Circulating Progenitor cell:Peripheral Blood
Species: Homo sapiens
Database: Enrichr library CellMarker Augmented 2021
Set type: marker genes of a cell type
Resource: http://biocc.hrbmu.edu.cn/CellMarker/

Genes (101):
VCAM1, ELN, FMOD, IL33, CLEC14A, GJA5, CD34, MXRA5, ALDH2, BCL6B, DCN, GJA4, PDGFRA, SHROOM4, FMO2, CALCRL, IGFBP7, A2M, SPARCL1, POSTN, CCL21, ANGPTL2, PLVAP, ADH1B, CX3CL1,
SLCO2B1, GSN, TDRD10, TNS1, ROBO4, RASL12, C1S, NOTCH4, LRRC32, CFI, RAMP2, EMCN, VWF, PDGFRB, REM1, MAOB, RNASE1, KDR, FRZB, C1R, IL34, C1QTNF5, TEK, ABCA8, GPIHBP1,
PODN, STAB1, COL14A1, FHL5, CCL14, RAMP3, CYYR1, RGS5, ERG, FGD5, LYVE1, LDB2, C1QA, SLCO2A1, ITGA9, SERPING1, SOX17, PROM1, ADGRL4, TIE1, ECSCR, RARRES2, FAM107A, COX4I2, BGN,
ARHGEF15, DPT, C7, COL1A2, AQP1, MYCT1, MCAM, ACKR1, SPARC, PLSCR4, CDH5, C1QB, RHOJ, SELE, CLDN5, ISLR, ITIH5, SORBS1, APLNR, MGP, ADGRF5, EDNRB, ACVRL1, C1QC, CD14,
MRC1
